Organism: Homo sapiens
Source: miEAA, miRPathDB GO Biological process mature

microRNAs (1):
hsa-miR-335-5p

microRNA set: detection of abiotic stimulus
